Organism: Homo sapiens
Source: miEAA, GO Annotations indirect mature

microRNAs (253):
hsa-miR-30c-5p, hsa-miR-92a-3p, hsa-miR-1305, hsa-miR-22-3p, hsa-miR-5582-3p, hsa-miR-150-5p, hsa-miR-4747-3p, hsa-miR-4282, hsa-miR-4290, hsa-miR-4723-3p, hsa-miR-4713-5p, hsa-miR-5193, hsa-miR-6806-5p, hsa-miR-660-3p, hsa-miR-30a-5p, hsa-miR-331-3p, hsa-miR-32-5p, hsa-miR-4768-3p, hsa-let-7a-5p, hsa-miR-1238-3p, hsa-miR-6127, hsa-miR-4745-3p, hsa-miR-5699-5p, hsa-miR-4668-3p, hsa-miR-410-3p,
hsa-miR-512-3p, hsa-miR-223-5p, hsa-miR-6881-3p, hsa-miR-3690, hsa-miR-204-5p, hsa-miR-507, hsa-miR-371a-5p, hsa-miR-548f-3p, hsa-miR-513c-3p, hsa-miR-6754-5p, hsa-miR-146a-3p, hsa-let-7c-5p, hsa-miR-26b-5p, hsa-miR-759, hsa-miR-874-3p, hsa-miR-181a-5p, hsa-miR-4510, hsa-miR-6749-3p, hsa-miR-6083, hsa-miR-5196-5p, hsa-let-7b-5p, hsa-miR-6892-3p, hsa-miR-760, hsa-miR-362-3p, hsa-miR-186-5p,
hsa-miR-6720-5p, hsa-miR-1249-5p, hsa-miR-7110-3p, hsa-miR-6868-5p, hsa-miR-508-5p, hsa-miR-6817-3p, hsa-miR-190a-3p, hsa-miR-1277-5p, hsa-miR-92b-3p, hsa-miR-5697, hsa-miR-488-5p, hsa-miR-3978, hsa-miR-124-3p, hsa-miR-7113-3p, hsa-miR-4793-3p, hsa-miR-3909, hsa-miR-423-5p, hsa-miR-3941, hsa-miR-484, hsa-miR-2276-5p, hsa-miR-6736-5p, hsa-miR-4676-5p, hsa-miR-3171, hsa-miR-6891-3p, hsa-miR-6072,
hsa-miR-599, hsa-miR-671-5p, hsa-miR-373-5p, hsa-miR-877-3p, hsa-miR-197-3p, hsa-miR-568, hsa-miR-6760-5p, hsa-miR-218-5p, hsa-miR-192-5p, hsa-miR-8485, hsa-miR-4257, hsa-miR-6847-5p, hsa-miR-483-3p, hsa-miR-127-5p, hsa-miR-557, hsa-miR-20a-5p, hsa-miR-6849-3p, hsa-miR-615-3p, hsa-miR-6884-3p, hsa-miR-6501-3p, hsa-miR-1538, hsa-miR-6130, hsa-miR-6742-3p, hsa-miR-519d-3p, hsa-miR-4739,
hsa-miR-196b-5p, hsa-miR-372-5p, hsa-miR-181d-5p, hsa-miR-3150b-3p, hsa-miR-676-3p, hsa-miR-575, hsa-miR-4495, hsa-miR-555, hsa-miR-221-5p, hsa-miR-3622b-5p, hsa-miR-221-3p, hsa-miR-6769b-3p, hsa-miR-6822-3p, hsa-miR-2116-3p, hsa-miR-4441, hsa-miR-3161, hsa-miR-149-3p, hsa-miR-2355-3p, hsa-miR-4789-3p, hsa-miR-616-5p, hsa-miR-6845-3p, hsa-miR-6734-3p, hsa-miR-4786-3p, hsa-miR-3185, hsa-miR-4696,
hsa-miR-6769a-3p, hsa-miR-4701-3p, hsa-miR-365a-3p, hsa-miR-6133, hsa-miR-670-3p, hsa-miR-181b-5p, hsa-miR-532-3p, hsa-miR-1321, hsa-miR-7106-3p, hsa-miR-6852-3p, hsa-miR-548e-3p, hsa-miR-5000-5p, hsa-miR-100-5p, hsa-miR-30e-5p, hsa-miR-199b-5p, hsa-miR-6752-3p, hsa-miR-7703, hsa-miR-511-3p, hsa-miR-4695-5p, hsa-miR-1908-5p, hsa-miR-498-5p, hsa-miR-513a-3p, hsa-miR-3924, hsa-miR-8073, hsa-miR-3157-3p,
hsa-miR-335-5p, hsa-miR-6888-5p, hsa-miR-4469, hsa-miR-142-3p, hsa-miR-6776-5p, hsa-miR-4728-5p, hsa-miR-298, hsa-miR-5011-5p, hsa-miR-4668-5p, hsa-miR-6129, hsa-miR-3606-3p, hsa-miR-6883-5p, hsa-miR-451b, hsa-miR-186-3p, hsa-miR-216b-3p, hsa-miR-3148, hsa-miR-215-5p, hsa-miR-1262, hsa-miR-501-5p, hsa-miR-4432, hsa-miR-3133, hsa-miR-6124, hsa-miR-6126, hsa-miR-6792-3p, hsa-miR-6820-5p,
hsa-miR-4699-3p, hsa-miR-93-5p, hsa-miR-20b-5p, hsa-miR-4766-5p, hsa-miR-181c-5p, hsa-miR-651-3p, hsa-miR-1825, hsa-miR-4433a-3p, hsa-miR-17-5p, hsa-miR-8057, hsa-miR-185-5p, hsa-miR-452-3p, hsa-miR-6512-3p, hsa-miR-3135a, hsa-miR-8085, hsa-miR-3622a-5p, hsa-miR-642a-5p, hsa-miR-766-3p, hsa-miR-4683, hsa-miR-4465, hsa-miR-4423-3p, hsa-miR-15b-5p, hsa-miR-590-3p, hsa-miR-4756-5p, hsa-miR-18a-3p,
hsa-miR-5582-5p, hsa-miR-494-3p, hsa-miR-199a-5p, hsa-miR-6797-5p, hsa-miR-1236-3p, hsa-miR-3183, hsa-miR-744-5p, hsa-miR-30d-5p, hsa-miR-1226-3p, hsa-miR-4784, hsa-miR-3613-3p, hsa-miR-548a-3p, hsa-miR-6787-5p, hsa-miR-21-5p, hsa-miR-661, hsa-miR-6785-5p, hsa-miR-548az-3p, hsa-miR-3913-3p, hsa-let-7f-5p, hsa-miR-5693, hsa-miR-5008-5p, hsa-miR-938, hsa-miR-500a-5p, hsa-miR-548ar-3p, hsa-miR-489-3p,
hsa-miR-4733-3p, hsa-miR-4733-5p, hsa-miR-1297, hsa-miR-6873-3p, hsa-miR-4493, hsa-miR-4747-5p, hsa-miR-106b-5p, hsa-miR-6731-5p, hsa-miR-4775, hsa-miR-6881-5p, hsa-miR-30b-5p, hsa-miR-663a, hsa-miR-371b-5p, hsa-miR-4270, hsa-miR-26a-5p, hsa-miR-944, hsa-miR-4691-5p, hsa-miR-329-3p, hsa-miR-6886-3p, hsa-miR-1-3p, hsa-miR-4781-5p, hsa-miR-25-3p, hsa-miR-3116, hsa-miR-874-5p, hsa-miR-33a-5p,
hsa-miR-4638-3p, hsa-miR-31-5p, hsa-miR-324-5p

microRNA set: regulation of cardiac conduction (GO:1903779)
